Organism: Homo sapiens
Source: Enrichr library Elsevier Pathway Collection
Set type: genes taking part in a curated pathway
Resource: http://www.transgene.ru/disease-pathways/

Genes (35):
- ADAM17 (ADAM metallopeptidase domain 17)
- CCNB1 (cyclin B1)
- CCND1 (cyclin D1)
- CDH1 (cadherin 1)
- CDK4 (cyclin dependent kinase 4)
- CREB1 (cAMP responsive element binding protein 1)
- CREBBP (CREB binding lysine acetyltransferase)
- CTNNB1 (catenin beta 1)
- CTSB (cathepsin B)
- DLL1 (delta like canonical Notch ligand 1)
- DLL4 (delta like canonical Notch ligand 4)
- EGFR (epidermal growth factor receptor)
- EP300 (EP300 lysine acetyltransferase)
- FOS (Fos proto-oncogene, AP-1 transcription factor subunit)
- JAG1 (jagged canonical Notch ligand 1)
- JAG2 (jagged canonical Notch ligand 2)
- JUN (Jun proto-oncogene, AP-1 transcription factor subunit)
- KAT2A (lysine acetyltransferase 2A)
- KAT2B (lysine acetyltransferase 2B)
- LEF1 (lymphoid enhancer binding factor 1)
- MMP2 (matrix metallopeptidase 2)
- MMP3 (matrix metallopeptidase 3)
- MMP7 (matrix metallopeptidase 7)
- MMP9 (matrix metallopeptidase 9)
- MYC (MYC proto-oncogene, bHLH transcription factor)
- MYSM1 (Myb like, SWIRM and MPN domains 1)
- NOTCH1 (notch receptor 1)
- SMAD2 (SMAD family member 2)
- SMAD3 (SMAD family member 3)
- SMAD4 (SMAD family member 4)
- SP1 (Sp1 transcription factor)
- TADA2A (transcriptional adaptor 2A)
- TADA3 (transcriptional adaptor 3)
- TCF7 (transcription factor 7)
- VEGFA (vascular endothelial growth factor A)

Gene set: NOTCH1 Signaling in Breast Cancer
